GCA (Homo sapiens): relations recorded in MSigDB transcription factor motif sets

GCA has its expression controlled by HNF1A; LEF1; SP1; TCF3.